# XPA

Organism: Homo sapiens
Source: Harmonizome dataset Pathway Commons Protein-Protein Interactions
Set type: interacting protein
Association: protein-protein associations from low-throughput or high-throughput protein-protein interaction data
Measurement: association by data aggregation

xeroderma pigmentosum, complementation group A. This gene encodes a zinc finger protein involved in DNA excision repair. The encoded protein is part of the NER (nucleotide excision repair) complext which is responsible for repair of UV radiation-induced photoproducts and DNA adducts induced by chemical carcinogens. Mutations in this gene are associated with xeroderma pigmentosum complementation group A. Alternatively spliced transcript variants have been found for this gene. [provided by RefSeq, Mar 2009] (NCBI Entrez Gene Database, 7507)

Genes (170):
ALYREF, ASF1A, ATIC, ATM, ATR, BANF1, C19orf53, CAPRIN1, CCDC59, CCDC86, CENPV, CGGBP1, CIRBP, CNBP, DAZAP1, DDB1, DDB2, DDX5, DDX6, DNAJC9, DR1, DRAP1, EIF4H, EP300, ERCC1,
ERCC6, FBL, FOSL1, FUS, G3BP1, G3BP2, GPN1, GTF2E2, GTF2H1, GTF2I, H1-0, H1-10, H1-2, H1-3, H1-4, H1-5, H4C6, HERC2, HMGA1, HMGB1, HMGB2, HMGB3, HNF4A, HNRNPA0, HNRNPAB,
HNRNPD, HNRNPU, HSPA8, IGF2BP1, IGF2BP3, KIFC1, LIG3, LIN28B, LYZ, MARK2, METTL17, MPG, MPO, MRPS23, MSH2, MSH3, NRF1, NUCLEOLIN, NUSAP1, NXF1, PARP1, PARP2, PCBP1, PEG10, PNKP,
POLG, POLG2, POLR1C, POLR1G, POLR2A, POLR2H, POLR3A, POLR3C, POLRMT, PRKDC, PTBP1, RASSF1, RBM14, RBM3, RBM39, RBM4, RBMX, RECQL, RFC1, RFC2, RFC3, RFC4, RFC5, RNMT, RPA1,
RPA2, RPA3, RPA4, RPL17, RPL19, RPL22, RPL23, RPL23A, RPL24, RPL26, RPL26L1, RPL27A, RPL31, RPL35, RPL36A, RPL37, RPL38, RPL8, RPS10, RPS11, RPS13, RPS14, RPS15A, RPS17, RPS18,
RPS2, RPS23, RPS24, RPS25, RPS26, RPS27A, RPS28, RPS29, RPS3, RPS4X, RPS6, RPS7, RPS8, RPS9, SATB1, SIRT1, SMARCAL1, SRP14, SRP9, SRSF2, SRSF3, SRSF4, SRSF5, SRSF6, SRSF7,
SSBP1, SUB1, SYNE1, TAF1, TFAM, THRAP3, THYN1, TOP1, UHRF1, USP10, XAB2, XPC, XRCC1, XRCC5, XRCC6, YBX1, YBX3, ZC3HAV1, ZFP91, ZNF787

Link: http://www.ncbi.nlm.nih.gov/gene/7507
